Organism: Homo sapiens
Source: Harmonizome dataset HMDB Metabolites of Enzymes
Set type: metabolite
Association: protein-metabolite associations by manual literature curation
Measurement: association by literature curation

Genes (34):
CES1 LPL LIPF CETP APOE CEL LIPG CPT1A SLC27A1 PNPLA3 APOC3 APOA4 LIPC PLB1 PNLIP APOB MOGAT2 DGAT1 MGLL APOA5 P4HB PNPLA4 CPT1B CPT2 MOGAT3
CD36 PNLIPRP2 APOA1 MOGAT1 MTTP PNLIPRP1 LIPA DGAT2 LIPE

Set: TG(18:4(6Z,9Z,12Z,15Z)/18:1(11Z)/22:6(4Z,7Z,10Z,13Z,16Z,19Z))
Link: http://www.hmdb.ca/metabolites/HMDB55415
